# salmonellosis

Organism: Rattus norvegicus
Source: Rat Genome Database disease ontology annotations
Evidence codes: ISO sequence orthology

A primary bacterial infectious disease caused by the bacteria of the genus Salmonella. It has symptoms diarrhea, fever, vomiting, and abdominal cramps 12 to 72 hours after infection. In most cases, the illness lasts four to seven days, and most people recover without treatment.

Genes annotated directly (2):
- Coq7 (coenzyme Q7, hydroxylase): susceptibility, ISO PMID:23166727
- Il12b (interleukin 12B): susceptibility, ISO PMID:9854038

Further genes annotated to more specific terms (15):
- Slc11a1 (solute carrier family 11 member 1)
- Lta (lymphotoxin alpha)
- Adar (adenosine deaminase, RNA-specific)
- Aicda (activation-induced cytidine deaminase)
- Ifng (interferon gamma)
- Ank1 (ankyrin 1)
- Tlr2 (toll-like receptor 2)
- Tnf (tumor necrosis factor)
- Hamp (hepcidin antimicrobial peptide)
- RT1-Bb (RT1 class II, locus Bb)
- RT1-Db1 (RT1 class II, locus Db1)
- Ahr (aryl hydrocarbon receptor)
- Ido1 (indoleamine 2,3-dioxygenase 1)
- Cftr (CF transmembrane conductance regulator)
- Tlr5 (toll-like receptor 5)

Identifier: DOID:0060859
Synonyms: salmonella infection; salmonella infections
Parent terms: is a primary bacterial infectious disease; is a Enterobacteriaceae Infections
Child terms with annotated genes: typhoid fever (6); Salmonella Infections, Animal (9)
